Organism: Homo sapiens
Source: Enrichr library ARCHS4 Kinases Coexp
Set type: genes whose expression correlates most with the named gene across public RNA-seq samples
Resource: http://amp.pharm.mssm.edu/archs4

Genes (299):
ABI2, AC002429.5, AC026248.1, ADAM18, ADD2, ADGRB3, ADGRL3, AKAP6, ANKRD34A, ANKRD50, ARL8B, ARMH4, ATAT1, B3GALT2, BCLAF1, BHLHE22, BNIP3P27, BRAF, BTF3L4, C18orf32, CACNA2D1, CACYBPP1, CCDC148, CCDC90B, CCSER1,
CD200, CDH2, CDH4, CDK19, CDK5R1, CEP170, CEP295NL, CEP95, CHEK1, CHN2, CHORDC1, CLASP2, CPLANE1, CRISPLD1, CRMP1, CSMD2, CSPG4P5, CTC-359D24.3, CTC-498M16.3, DCC, DCLK3, DENND5B, DENR, DIP2A, DISP3,
DNAAF6, DNER, DNHD1, DPYSL2, DPYSL5, DRAXIN, ELAVL2, ELAVL4, EPB41L5, EPHA5, EPHB1, FABP7, FAM13A, FAM168A, FAM181B, FAM78B, FARP1, FBN3, FBXL2, FBXO21, FEZF1, FNBP1L, FOXRED2, FRYL, FSIP2,
FXNP2, FZD3, GAPDHP55, GDPD1, GFY, GNG2, GOLGA2P11, GPR137C, GPR6, GSTA4, GUSBP3, HAUS6, HAUS6P1, HDAC2, IFT81, IGFBPL1, IL1RAPL1, INO80C, ISLR2, IZUMO1, KALRN, KCNH5, KCNT2, KCTD19, KCTD20,
KHDC1, KHDRBS2, KIF1B, KLC1, KLHL23, KLHL24, KRT8P43, LAMTOR3, LDLRAD3, LIN7B, LLNLF-187D8.1, LNPK, LONP2, LRIG2, LRP8, LRRC3, LRRC37A17P, LRRC49, LRRC4C, LRRN3, LYARP1, LZTS1, MAGED4B, MAGEE1, MAP1B,
MAP2, MED31, MKRN5P, MLLT11, MN1, MPP3, MROH3P, MRPL48, MSMO1, MTCL3, MTND2P26, MYEF2, MYO16, NAB1, NADK2, NCAM1, NCAN, NLGN4X, NPAP1P3, NPM1P6, NRCAM, NREP, NTRK3, PAN2, PBX1,
PCBP4, PCDHA9, PCDHGA11, PCDHGB6, PDIK1L, PFN2, PGAP1, PGAP4, PJA1, PKIA, PMS2P3, POLK, POU3F2, POU3F3, PPP1R17, PRDM2, PTCHD1, PTGR3, PTPDC1, PTPN4, PTPRD, PXYLP1, QRSL1P3, RAD52, RAP2C,
RAPGEFL1, RBFOX2, RBM48, RCN2, RDX, REC8, RFTN1P1, RFX3, RHOT1, RIMKLB, RNGTT, ROBO2, RP1-76C18.1, RP11-124L9.1, RP11-1415C14.3, RP11-1415C14.4, RP11-15G8.1, RP11-173A8.2, RP11-203I2.2, RP11-357G3.2, RP11-428G5.7, RP11-526D8.11, RP11-529H22.1, RP11-562A8.1, RP11-9J18.1,
RP4-673D20.3, RPGRIP1L, RPL7P49, RPS4XP5, RRP7BP, SACK1C, SAMD14, SAMD4B, SAMTOR, SCUBE1, SEL1L3, SELENOT, SESTD1, SETBP1, SEZ6, SH3BGRL2, SLC17A6, SLC18A1, SLC22A25, SLC44A5, SLC6A20, SLC9C2, SMARCD3, SNAP91, SNX27,
SORBS2, SOX11, SP4, SPAG7, SPATA12, SQLE, SRGAP1, SRGAP3, SS18L1, SSR1, SSTR2, ST6GAL2, STMN1, STMN4, STOX2, SVBP, SYBU, TAFA1, TARBP1, TCEAL7, TCF12, TCTN1, TENM4, TEX9, TIAM2,
TMCC1, TMEM187, TMEM192, TMEM239, TMEM254, TOGARAM1, TOP6BL, TRIM13, TRIM49, TTC3, TUBA1A, TUBB, TUBB2B, TUBB3, UBE2E3, UBE2V2, UBR1, UBTFL11, UNC5D, VN1R76P, VRK2, VWC2, WASF1, WDFY3, WDR36,
WNT7A, WSB1, YWHAQ, ZBTB41, ZC2HC1A, ZEB1, ZFP62, ZMYM3, ZNF106, ZNF253, ZNF266, ZNF292, ZNF337, ZNF423, ZNF521, ZNF532, ZNF606, ZNF638, ZNF69, ZNF804A, ZNF829, ZNF91, ZSCAN12, ZSCAN30

Set: EPHA3 human kinase ARCHS4 coexpression
